Organism: Candida tropicalis MYA-3404
Source: Gene Ontology annotations
Aspect: cellular component
Evidence codes: IEA electronic annotation

Genes annotated directly: part of, IEA (6):
CTRG_02536, CTRG_03849, CTRG_04095, CTRG_04639, GIM5, YKE2

GO term: prefoldin complex
A multisubunit chaperone that is capable of delivering unfolded proteins to cytosolic chaperonin, which it acts as a cofactor for. In humans, the complex is a heterohexamer of two PFD-alpha and four PFD-beta type subunits. In Saccharomyces cerevisiae, it also acts in the nucleus to regulate the rate of elongation by RNA polymerase II via a direct effect on histone dynamics.
Identifier: GO:0016272
Parent terms: is a protein-containing complex
